# ceramide metabolic process

Organism: Bos taurus
Source: Gene Ontology annotations
Aspect: biological process
Evidence codes: IBA biological aspect of ancestor; IEA electronic annotation; ISS sequence or structural similarity

The chemical reactions and pathways involving ceramides, any N-acylated sphingoid.

Genes annotated directly (7):
- ORMDL3 (ORMDL sphingolipid biosynthesis regulator 3): involved in, ISS; IBA
- CERK (ceramide kinase): involved in, IBA
- ORMDL1 (ORMDL sphingolipid biosynthesis regulator 1): involved in, ISS; IBA; IEA
- ORMDL2 (ORMDL sphingolipid biosynthesis regulator 2): involved in, ISS; IBA; IEA
- PLPP3 (phospholipid phosphatase 3): involved in, ISS; IEA
- PLA2G15 (phospholipase A2 group XV): involved in, ISS; IBA
- PLPP2 (phospholipid phosphatase 2): involved in, ISS

Genes annotated directly: involved in, IEA (10):
- SMPD2 (sphingomyelin phosphodiesterase 2)
- ACER3 (alkaline ceramidase 3)
- SGPL1 (sphingosine-1-phosphate lyase 1)
- ACER2 (alkaline ceramidase 2)
- ST6GALNAC6 (ST6 N-acetylgalactosaminide alpha-2,6-sialyltransferase 6)
- CERT1 (ceramide transporter 1)
- ACER1 (alkaline ceramidase 1)
- PLPP1 (phospholipid phosphatase 1)
- CLN8 (CLN8 transmembrane ER and ERGIC protein)
- ABCA12 (ATP binding cassette subfamily A member 12)

Further genes annotated to more specific terms (52):
- ALOX12B (arachidonate 12-lipoxygenase, 12R type)
- ALOXE3 (arachidonate lipoxygenase 3)
- ASAH1 (N-acylsphingosine amidohydrolase 1)
- ASAH2 (N-acylsphingosine amidohydrolase 2)
- B3GALT1 (beta-1,3-galactosyltransferase 1)
- B4GALT3 (beta-1,4-galactosyltransferase 3)
- B4GALT4 (beta-1,4-galactosyltransferase 4)
- B4GALT6 (beta-1,4-galactosyltransferase 6)
- CEL (carboxyl ester lipase)
- CERS1 (ceramide synthase 1)
- CERS2 (ceramide synthase 2)
- CERS3 (ceramide synthase 3)
- CERS4 (ceramide synthase 4)
- CERS5 (ceramide synthase 5)
- CERS6 (ceramide synthase 6)
- CYP4F22 (cytochrome P450 family 4 subfamily F member 22)
- DEGS1 (delta 4-desaturase, sphingolipid 1)
- DEGS2 (delta 4-desaturase, sphingolipid 2)
- FA2H (fatty acid 2-hydroxylase)
- GAL3ST1 (galactose-3-O-sulfotransferase 1)
- GALC (galactosylceramidase)
- GBA1 (glucosylceramidase beta 1)
- GBA2 (glucosylceramidase beta 2)
- GBA3 (glucosylceramidase beta 3)
- GLB1 (galactosidase beta 1)
- GM2A (ganglioside GM2 activator)
- HEXA (hexosaminidase subunit alpha)
- HEXB (hexosaminidase subunit beta)
- KDSR (3-ketodihydrosphingosine reductase)
- MECR (mitochondrial trans-2-enoyl-CoA reductase)
- NEU1 (neuraminidase 1)
- NEU2 (neuraminidase 2)
- NEU3 (neuraminidase 3)
- NEU4 (neuraminidase 4)
- PNPLA1 (patatin like phospholipase domain containing 1)
- SAMD8 (sterile alpha motif domain containing 8)
- SGMS2 (sphingomyelin synthase 2)
- SMPD1 (sphingomyelin phosphodiesterase 1)
- SMPD4 (sphingomyelin phosphodiesterase 4)
- SMPD5 (sphingomyelin phosphodiesterase 5)
- SPTLC1 (serine palmitoyltransferase long chain base subunit 1)
- SPTSSA (serine palmitoyltransferase small subunit A)
- SPTSSB (serine palmitoyltransferase small subunit B)
- ST3GAL1 (ST3 beta-galactoside alpha-2,3-sialyltransferase 1)
- ST3GAL2 (ST3 beta-galactoside alpha-2,3-sialyltransferase 2)
- ST6GALNAC3 (ST6 N-acetylgalactosaminide alpha-2,6-sialyltransferase 3)
- ST6GALNAC4 (ST6 N-acetylgalactosaminide alpha-2,6-sialyltransferase 4)
- ST6GALNAC5 (ST6 N-acetylgalactosaminide alpha-2,6-sialyltransferase 5)
- ST8SIA2 (ST8 alpha-N-acetyl-neuraminide alpha-2,8-sialyltransferase 2)
- ST8SIA3 (ST8 alpha-N-acetyl-neuraminide alpha-2,8-sialyltransferase 3)
- ST8SIA4 (ST8 alpha-N-acetyl-neuraminide alpha-2,8-sialyltransferase 4)
- ST8SIA6 (ST8 alpha-N-acetyl-neuraminide alpha-2,8-sialyltransferase 6)

Identifier: GO:0006672
Synonyms: ceramide metabolism
Parent terms: is a sphingolipid metabolic process
Child terms with annotated genes: ganglioside metabolic process (18); glycosylceramide metabolic process (9); ceramide biosynthetic process (38); ceramide catabolic process (18)
